Organism: Homo sapiens
Source: Probes & Drugs

Targets (9):
- AKT1 (AKT serine/threonine kinase 1): cellular pActivity 8.2
- MTOR (mechanistic target of rapamycin kinase): inhibitor; biochemical pActivity 8.7
- PIK3C3 (phosphatidylinositol 3-kinase catalytic subunit type 3): inhibitor; biochemical pActivity 7.51
- PIK3CA (phosphatidylinositol-4,5-bisphosphate 3-kinase catalytic subunit alpha): inhibitor; biochemical pActivity 8.92; cellular pActivity 8.56
- PIK3CB (phosphatidylinositol-4,5-bisphosphate 3-kinase catalytic subunit beta): inhibitor; biochemical pActivity 8.7; cellular pActivity 8.7
- PIK3CD (phosphatidylinositol-4,5-bisphosphate 3-kinase catalytic subunit delta): inhibitor; biochemical pActivity 8.92; cellular pActivity 8.92
- PIK3CG (phosphatidylinositol-4,5-bisphosphate 3-kinase catalytic subunit gamma): inhibitor; biochemical pActivity 8.33; cellular pActivity 8.33
- PRKDC (protein kinase, DNA-activated, catalytic subunit): inhibitor; biochemical pActivity 8.52
- SMO (smoothened, frizzled class receptor): cellular pActivity 6.92

Compound: compound 82 [PMID: 21332118]
